Relations of Homo sapiens SEC62 in MSigDB transcription factor motif sets, through Pathway Commons

SEC62 has its expression controlled by ATF6; LEF1; SP1.